# ZFP42-18358816-MESC-mouse

Organism: Mus musculus (genes given as human orthologs)
Source: Harmonizome dataset ChEA Transcription Factor Binding Site Profiles
Set type: transcription factor binding site profile
Association: gene-transcription factor binding site profile associations from low-throughput or high-throughput transcription factor functional studies
Measurement: association by data aggregation

Genes (1377):
AARS1 AASDHPPT ABCE1 ABCG2 ABHD14A ABHD17C ACADM ACADS ACADSB ACAT2 ACD ACKR4 ACO2 ACP6 ACTG1 ACTR6 ACYP2 ADAMTS4 ADAR ADGRA2 ADHFE1 ADO ADPRH ADRB2 ADSL
AFG1L AFMID AGPAT1 AHCTF1 AHCYL2 AHI1 AIMP2 AJM1 AKAP19 AKAP3 AKAP8 AKAP8L AKR1B1 AKT1S1 ALDH2 ALDH3A2 ALG3 ALG8 ALG9 ALKBH3 ALKBH8 AMDHD2 AMFR AMMECR1L AMZ2
ANAPC10 ANGEL2 ANKMY2 ANKRD13C ANKRD16 ANKRD37 ANKRD39 ANKRD52 ANP32A ANP32B AOX1 AP2B1 AP2M1 AP3D1 AP4M1 APC APIP APOA1 APOA2 APOBEC1 APOBEC3B APOC1 AQP3 AQP9 ARF4
ARF6 ARHGAP12 ARHGEF7 ARIH2 ARL2 ARL5C ARL6 ARMC5 ARMC6 ARMC8 ARMCX2 ASH2L ASS1 ATAT1 ATF3 ATF4 ATG4D ATG7 ATP1B1 ATP2C1 ATP5F1B ATP5IF1 ATP5MC1 ATP5ME ATP5MG
ATP6V0B ATP6V0C ATP8A1 ATP9A ATPAF1 ATRAID ATXN7 AURKA AVPI1 AVPR1B B3GALT4 B3GALT6 B3GNT2 B4GALNT1 B4GALT2 B4GALT3 B9D1 BABAM2 BAIAP2 BANP BASP1 BAX BCAM BCAR1 BCAS2
BCAT2 BCCIP BCKDHA BCL2A1 BIVM BLZF1 BMERB1 BOK BPGM BRAT1 BRD2 BRD8 BRSK1 BSCL2 BTN2A2 BZW2 C12orf43 C12orf60 C17orf75 C20orf96 C2CD2L C2CD5 C2orf76 C5orf15 CA5A
CAD CADPS2 CALB2 CALCOCO2 CAMK2N1 CAMLG CAPN2 CATSPERG CBX3 CBX5 CCAR1 CCDC116 CCDC12 CCDC124 CCDC125 CCDC77 CCDC97 CCHCR1 CCNL1 CCNQ CCNT2 CCR4 CCT6A CCT6B CD1D
CD2BP2 CD37 CD3E CD68 CD80 CDC14B CDC23 CDC45 CDK4 CDK5RAP2 CDKL3 CDS2 CEBPZ CENPL CENPP CEP15 CEP20 CEP95 CETN3 CFAP68 CGAS CHCHD1 CHRNE CILK1 CIRBP
CKB CLK1 CLK2 CLK4 CLPB CLTA CMTM1 CNOT6 CNTD1 COA3 COA4 COA7 COG4 COG8 COL1A2 COL4A2 COMMD4 COMMD9 COPA COPS2 COPS3 COPS5 COPS6 COQ6 CORO2B
CORO7 COX20 CPEB4 CPSF4L CR1L CRADD CRAT CREG1 CREG2 CRIPTO CRKL CRLS1 CRPPA CRYL1 CSNK1A1 CSTF1 CSTF3 CTBP2 CTC1 CUEDC2 CUL7 CUX1 CWF19L2 CYB561A3 CYB561D2
CYB5R5 CYP27B1 CYP4F3 DACT2 DAG1 DALRD3 DARS2 DAXX DBI DBR1 DBT DCAF10 DCTN6 DCUN1D5 DDR2 DDX17 DDX19B DDX25 DDX3Y DDX5 DDX54 DEAF1 DEDD DEPTOR DESI2
DGKA DHDH DHPS DHX15 DHX35 DIDO1 DKK3 DLEU7 DLGAP5 DLL1 DNAI7 DNAJA3 DNAJB5 DNAJC1 DNAJC15 DNAJC22 DNAJC5 DNAJC7 DNAJC8 DOCK4 DOHH DOLK DONSON DPAGT1 DPH3
DPM1 DRC8 DRC9 DSN1 DTD2 DTL DTX3L DUS3L DUSP12 DUSP3 DYNC2H1 DYNC2I2 E2F3 E2F4 EAPP ECE2 ECEL1 ECH1 EEF1A1 EEF1B2 EFHD2 EFS EID1 EIF1AX EIF2B4
EIF3A EIF3B EIF4A1 EIF4A2 EIF4G2 EIF5 EIPR1 ELAVL2 ELK4 EMC10 EMG1 EMILIN1 EMP2 ENAH ENKD1 ENO1 ENSA ENTPD6 EPAS1 EPC1 EPHA4 EPHX3 ERAL1 ERCC1 ERH
ETFRF1 ETS1 ETV1 ETV4 ETV5 EVC EVC2 EVX1 EWSR1 EXOC3L1 EXOSC1 EXOSC2 EXOSC3 EXOSC5 EYA1 FAAP24 FADS2 FAHD1 FAM117A FAM161A FAM161B FAM162A FAM174C FAM219B FAM53C
FANCL FARSA FASTKD2 FASTKD4 FBH1 FBXL19 FBXL22 FBXL9P FBXO16 FBXO2 FBXO36 FBXO38 FBXO44 FBXO6 FBXO9 FDXACB1 FEM1A FEM1C FGB FIRRM FLNB FMC1 FNBP4 FOLR1 FOXE1
FPGS FRS2 FRS3 FSAF1 FTL FTSJ3 FYCO1 FYRD1 FZD7 FZR1 G2E3 G3BP2 GAA GABPB2 GAD1 GAD2 GALK2 GART GBF1 GCK GCNT2 GDF3 GEMIN6 GET3 GGA2
GGA3 GGT5 GID8 GLB1 GLIS3 GLOD4 GLYR1 GNA11 GNA13 GNAI3 GNAS GNB1L GNG3 GNL3L GNPAT GPA33 GPATCH4 GPBP1L1 GPD1L GPR152 GPR176 GPR180 GPS1 GRIA2 GRIK5
GRPEL1 GRSF1 GRWD1 GSG1 GSTA4 GSTO2 GSTT2 GTF2F1 GTF2F2 GTF3C2 GTF3C6 GTPBP10 H1-1 H1-2 H1-3 H2AC1 H2AC14 H2AC25 H2AC7 H2AC8 H2AJ H2BC1 H2BC13 H2BC14 H2BC15
H2BC27P H2BC3 H2BC8 H2BC9 H3C1 H3C10 H3C3 H3C4 H3C6 H3C7 H3C8 H4C1 H4C11 H4C12 H4C16 H4C6 H4C8 HADHA HADHB HAGH HAP1 HCFC1 HCN3 HDGF HDHD2
HDIP1 HDLBP HELB HEMK2 HEPACAM2 HES1 HES5 HEXIM1 HEXIM2 HIBCH HIC2 HIF1AN HINT2 HINT3 HIPK1 HIRA HMBOX1 HMGA2 HMGB2 HMMR HNRNPA1 HNRNPA2B1 HNRNPH1 HNRNPM HNRNPU
HOXA1 HOXA2 HOXA7 HOXB5 HOXB6 HOXD11 HOXD12 HOXD13 HOXD4 HOXD8 HRH3 HSPA4 HSPA9 HSPB1 HSPBP1 HTR5BP HYAL1 HYAL2 HYPK IDUA IFIT2 IFITM2 IFITM5 IFNGR2 IFT80
IGDCC3 IGFLR1 IGSF8 IK IKZF5 IL17B IL25 IL36R IMP4 INA INAVA ING4 INSIG1 INTS3 INTS5 INTS7 INTS9 IP6K1 IPO9 IPPK IQCE ISCU IST1 ITFG1 ITM2B
IVD JAKMIP1 JAM2 JMJD8 KARS1 KBTBD3 KCNA5 KCND2 KCNJ14 KCTD11 KCTD3 KDM3A KDM6A KIAA1328 KIAA2013 KIF11 KIF17 KIF1B KIF20A KIF21B KIF26B KIF5B KIRREL3 KLC4 KLF16
KLF9 KLK10 KMO KPNA6 KRT86 L3MBTL2 LACTB2 LAMTOR2 LARS2 LCN2 LDHD LEMD2 LENEP LGTN LIN37 LMAN2 LMLN LMNTD2 LOC100505767 LOC102288414 LOC102723903 LPXN LRRC2 LRRC27 LRRC41
LRRN2 LRRN4CL LRSAM1 LSM14A LTAP1 LUC7L LUC7L2 LURAP1L LY6G6D LY6G6E LYRM2 MACROH2A2 MAN1A2 MAOA MAP3K14 MAPK15 MARK2 MASTL MATCAP1 MATR3 MC1R MCL1 MCM4 MCM5 MCM7
MCMBP MDH1B MED19 MED22 MED24 MED25 MED27 MEPCE MESD METAP2 METTL1 METTL17 METTL18 MEX3C MFNG MFSD8 MICOS13 MIF4GD MIMS1 MIX23 MKKS MKLN1 MKRN1 MLC1 MLF2
MLLT6 MMP25 MMS19 MOAP1 MOG MORF4L1 MOV10L1 MPDU1 MPHOSPH8 MPZL1 MRM3 MRPL1 MRPL15 MRPL17 MRPL2 MRPL24 MRPL33 MRPL37 MRPL40 MRPL43 MRPL46 MRPL47 MRPL48 MRPL50 MRPL51
MRPS11 MRPS18A MRPS18B MRPS21 MRPS27 MRPS30 MRPS35 MRPS7 MRPS9 MRTO4 MS4A13 MSC MSH6 MSX2 MTDH MTF2 MTFR1 MTFR1L MTMR2 MTO1 MTPAP MTRF1 MTSS1 MVP MYBPH
MYDGF MYG1 MYO1G MYOZ1 MZT2A NAA15 NAA16 NAGLU NAMPT NAP1L2 NARS1 NAT10 NAT14 NAXE NCAPD2 NCOR1 NCSTN NDC1 NDE1 NDRG3 NDUFA13 NDUFA2 NDUFA3 NDUFA6 NDUFA9
NDUFAF3 NDUFAF7 NDUFB5 NDUFB8 NDUFC1 NDUFS1 NDUFS2 NDUFS7 NDUFS8 NEDD4L NEIL2 NEK2 NEK8 NELFA NELFCD NENF NET1 NEURL1 NEUROD2 NEUROG2 NFE2L2 NFYA NFYC NID2 NIP7
NIT1 NKIRAS1 NKIRAS2 NKX3-2 NME7 NNAT NOA1 NOLC1 NOP58 NOS1 NOTCH1 NPC2 NPHP1 NPM1 NPRL2 NPTX2 NR3C1 NRARP NRTN NSF NSFL1C NSL1 NT5M NTN1 NUAK2
NUCB1 NUCKS1 NUCLEOLIN NUDCD2 NUDCD3 NUDT21 NUMA1 NUP188 NUP35 NUP50 NUSAP1 OARD1 OAS2 OCEL1 ODAD3 ODF2 OGFOD1 OIP5 ORC2 OSCAR OVGP1 OXA1L OXNAD1 OXT P4HB
PACC1 PAFAH1B2 PAGR1 PAK4 PANK4 PAQR9 PARD3 PARP11 PARP9 PATL1 PATZ1 PAX6 PBX1 PBX3 PCBP1 PCBP4 PCCB PCDH17 PCDHA4 PCDHA5 PCDHB12 PCDHB13 PCDHB14 PCDHB17P PCDHB18P
PCDHB2 PCDHB3 PCDHB4 PCDHGA12 PCDHGA3 PCDHGA5 PCDHGA8 PCDHGA9 PCDHGB1 PCDHGB5 PCDHGB6 PCED1A PCOLCE PDCD2L PDHX PEBP1 PEF1 PELO PER2 PERP PEX12 PEX19 PFDN1 PFDN2 PFKFB2
PGAM1 PGGT1B PHB2 PHF12 PHF5A PHF8 PHKB PHPT1 PHYKPL PIDD1 PIGL PIGT PIGU PIGV PITX3 PKIA PKM PLA2G15 PLA2G6 PLK4 PLOD1 PLPP7 PLRG1 PMF1 PMS2
PNN PNPLA2 PNRC2 POGLUT2 POLA1 POLD3 POLR1H POLR2B POMK POT1 POU5F1 PPIH PPIL2 PPM1G PPM1J PPP1R10 PPP1R11 PPP1R15B PPP2R1A PPP2R1B PPP4R3A PRCC PRDM1 PRELID1 PRKAB1
PRKCSH PRKDC PRR11 PRR14 PRRG4 PSENEN PSMA3 PSMA6 PSMC5 PSMD1 PSMD8 PSMG1 PSMG3 PSPH PSRC1 PTBP1 PTCD2 PTCH1 PTER PTGES2 PTGFRN PTMA PTPA PTPN18 PTPRS
PUF60 PUM2 PUS3 PWWP2B PYM1 PYROXD2 QARS QKI QTRT1 R3HDM1 RAB24 RAB25 RAB34 RAB5A RAB6A RABEPK RABL6 RAD23A RAD51B RAD9B RAF1 RAMP2 RANBP3 RANBP6 RAP2B
RASSF5 RASSF7 RAVER1 RBAK RBBP5 RBBP9 RBKS RBM12B RBM14 RBM3 RBM39 RBM4 RBM7 RBMX RBSN REST RFNG RFWD3 RGS14 RHBDD3 RHEB RHOF RHOV RITA1 RLIM
RMND5B RNF121 RNF135 RNF168 RNF215 RNF32 RNF4 RNF5 RNMT RNPC3 ROBO4 RPA2 RPAP1 RPF2 RPGR RPL12 RPL13A RPL15 RPL23A RPL24 RPL28 RPL3 RPL35A RPL36 RPL39
RPL4 RPL5 RPL7A RPLP2 RPS11 RPS14 RPS17 RPS18 RPS23 RPS27A RPS6KA3 RPS9 RPTOR RRM1 RRS1 RSPH1 RSPH9 RSU1 RTCA RTL9 RTN1 RTP4 RUFY3 RUNX1 S100A13
SAA3P SACM1L SAR1B SART3 SASH3 SATB1 SCAP SCD5 SCGB3A1 SCML2 SCNM1 SCRT1 SCUBE1 SCYL3 SDF2 SDF4 SDHB SEC23B SEC23IP SEC24A SEC24C SELENOH SELENOS SEPHS2 SESN2
SETD6 SF3B3 SFMBT2 SFPQ SFTPD SFXN1 SFXN3 SGO2 SGPL1 SH3BP1 SH3TC1 SHISA2 SIL1 SKA2 SKOR1 SLC10A7 SLC11A2 SLC18A3 SLC19A2 SLC20A1 SLC25A20 SLC25A36 SLC30A10 SLC30A3 SLC35B1
SLC35E2B SLC35F4 SLC37A2 SLC38A4 SLC39A11 SLC44A1 SLC5A11 SLC5A6 SLC61A1 SLC6A15 SLFNL1 SLIRP SLMAP SLX4IP SLX9 SMAD7 SMARCD2 SMC4 SMOC1 SNAI3 SNAPC3 SNAPC5 SNCG SNRNP200 SNRPD1
SNTB2 SNX17 SOCS3 SON SOX17 SOX30 SP1 SP3 SP9 SPAG16 SPAG8 SPATA24 SPATS1 SPC24 SPINK4 SPRED1 SPRY2 SPSB1 SPTBN2 SRRM2 SRSF1 SRSF7 SSC5D SSR2 ST8SIA3
STAG1 STK16 STX11 STYXL2 SUGP2 SUGT1 SUMO2 SUN2 SUPT5H SUPT6H SURF1 SURF2 SURF6 SUSD2 SYCE1L SYNJ2BP SYNPO2L TAF12 TAFA3 TANGO6 TARS1 TARS2 TBC1D17 TBL1XR1 TBXAS1
TCAM1P TCEAL1 TCEAL8 TCEANC TCF19 TCF4 TCF7 TCIRG1 TCOF1 TCP11 TDRD6 TEPSIN TERF2IP TFAP2A TFAP2C TFAP4 TGDS TGFBRAP1 TGIF1 TH THAP12 TICRR TIMM21 TIMM22 TIPE2
TK1 TLE3 TLNRD1 TMCO1 TMEM109 TMEM126B TMEM131 TMEM138 TMEM17 TMEM208 TMEM214 TMEM242 TMEM253 TMEM263 TMEM62 TMEM67 TMEM69 TMEM80 TMEM9 TMPRSS7 TMX2 TNFAIP8 TNFSF4 TOLLIP TOMM40L
TOMM6 TOP2A TOPORS TPGS1 TPGS2 TPRG1L TRAPPC12 TRAPPC6B TRIM35 TRIM39 TRIM8 TRIP12 TRIR TRIT1 TRMO TRMT61A TRPV2 TRUB1 TSLIG2 TSNAX TSPYL1 TSPYL4 TSR2 TSSK3 TSSK6
TTC27 TTC5 TTLL12 TTLL6 TUB TUBA3C TUBAL3 TUBB TUBB2A TUBB3 TUBB4B TULP2 TVP23B TWNK TXNDC15 TYW2 TYW5 U2AF1 U2AF1L4 U2SURP UBALD2 UBAP2L UBB UBE2B UBE2L3
UBE2Q1 UBL7 UBN1 UBQLN4 UBR1 UBR7 UBTD1 UBTF UCP2 UFC1 UFD1 UIMC1 UNC13A UQCRB UQCRH USE1 USF1 USP11 USP21 USP29 USP38 VBP1 VMA22 VMAC VPS16
VPS25 VPS29 VPS35L VPS50 VPS52 WARS2 WASF3 WASHC3 WBP11 WBP1L WDR35 WNT11 WSB1 WWC2 XBP1 XPA XPO1 XRCC5 YBX1 YDJC YKT6 YME1L1 YOD1 YWHAE ZAR1
ZBED4 ZBTB14 ZBTB35 ZBTB37 ZBTB38 ZBTB40 ZBTB44 ZBTB6 ZC3HAV1 ZCCHC18 ZCCHC3 ZCCHC7 ZCWPW1 ZDHHC16 ZDHHC7 ZFP62 ZFP64 ZFP91 ZFX ZFYVE26 ZKSCAN5 ZMAT2 ZMYND10 ZMYND8 ZNF143
ZNF146 ZNF189 ZNF207 ZNF263 ZNF274 ZNF277 ZNF280B ZNF3 ZNF346 ZNF394 ZNF423 ZNF445 ZNF451 ZNF574 ZNF616 ZNF639 ZNF689 ZNF704 ZNF740 ZNF764 ZNF799 ZNF830 ZNHIT3 ZPR1 ZSWIM1
ZWILCH ZWINT

Study: PMID:18358816
